Pathway: Androstenedione Metabolism
Species: Homo sapiens
Database: SMPDB, Enrichment Map gene sets
Identifier: SMP0030406

Genes (18):
PPIB, HSP90B1, AKR1C4, UGT1A1, DNAJB11, HSPA5, PDIA2, CYP19A1, CYP11B1, SRD5A1, HSD17B3, PDIA4, ERP29, PDIA6, AKR1D1, HYOU1, HSD11B1, SDF2L1
